microRNA set: The effect of progerin on the involved genes in Hutchinson-Gilford Progeria Syndrome
Species: Homo sapiens
Database: miEAA, miRPathDB WikiPathways mature

microRNAs (43):
hsa-miR-1193, hsa-miR-1261, hsa-miR-1276, hsa-miR-1293, hsa-miR-146a-3p, hsa-miR-17-5p, hsa-miR-193b-3p, hsa-miR-221-3p, hsa-miR-223-3p, hsa-miR-299-3p, hsa-miR-299-5p, hsa-miR-330-3p, hsa-miR-34a-5p, hsa-miR-3616-3p, hsa-miR-363-5p, hsa-miR-370-5p, hsa-miR-3909, hsa-miR-432-3p, hsa-miR-4483, hsa-miR-449a, hsa-miR-4507, hsa-miR-4743-5p, hsa-miR-4766-5p, hsa-miR-5004-3p, hsa-miR-5693,
hsa-miR-6069, hsa-miR-618, hsa-miR-629-5p, hsa-miR-652-3p, hsa-miR-659-3p, hsa-miR-6745, hsa-miR-6748-5p, hsa-miR-6756-5p, hsa-miR-6759-5p, hsa-miR-6766-5p, hsa-miR-6793-5p, hsa-miR-6822-3p, hsa-miR-6824-5p, hsa-miR-6839-3p, hsa-miR-760, hsa-miR-8057, hsa-miR-876-5p, hsa-miR-92a-1-5p
